# Rel (Rel proto-oncogene, NFKB subunit)

Organism: Mus musculus
Source: UniBind robust binding sites
Method: ChIP-seq peaks with a well-placed motif match, within 1000 bases of a transcription start site; from most of the collection's experiments

Genes with a site, most supported first (769):
Paqr8, 6720483E21Rik, Ptp4a1, Neurl3, Creb1, Gm37638, Tnfaip3, ENSMUSG00000097742, Man1a, Gm16998, Gadd45b, Pwp1, ENSMUSG00000112402, Irak3, Pno1, Dnaaf10, Eml6, Gm12148, Mir7671, Nlrp3, ENSMUSG00000080912, ENSMUSG00000064856, Slc35b1, Gm29477, ENSMUSG00000085586,
ENSMUSG00000093004, Atp6v0a1, Nfkbia, Lrr1, Serpina3f, Tnfaip2, Gpr132, Lgals8, Gm11292, Atg10, A630019I02Rik, Fhit, Oxsm, Gm47794, ENSMUSG00000097533, Gm20957, 9130401M01Rik, Enthd1, Gm5475, Abcc1, Adprh, ENSMUSG00000097576, Nfkbiz, Mir155hg, Dop1b,
Nfkbie, Cd70, Tgif1, Slc30a6, Hspa9, Synpo, Cd74, Malt1, Gm50419, Gm50345, Gm38275, Dtx4, Zfp91, Lpxn, Gm44505, Nfkb2, 4833438C02Rik, Ralgds, Lcn2, St6galnac6, Rabgap1, Zbtb26, Zbtb6, Traf6, Prr5l,
Caprin1, Gabpb1, ENSMUSG00000098024, Il1b, Fam110a, Dlgap4, 4930405A21Rik, Tgm2, Cd40, Il7, Gm16685, Slc7a11, ENSMUSG00000102895, Nhlrc3, Sema4a, Crtc2, Mov10, Aimp1, Tbck, Nfkb1, Gbp5, Bcl10, Ccdc107, Rmrp, Abca1,
Tnfsf15, Ifnb1, Tm2d1, ENSMUSG00000088548, Gm17662, Gm12862, Zmym6, Fgr, Gm12982, ENSMUSG00000085002, Agrn, Tmem243, Grk3, Denr, Mdfic, Tes, Aup1, Htra2, Arl6ip5, 2310001H17Rik, Aebp2, Gm44013, Emp3, Herc2, Gm34121,
Fchsd2, Sbf2, Arhgap17, Mcemp1, Rbpms, Gm45435, ENSMUSG00000118643, Cyba, Gm10722, Gm11168, Gm10719, Gm10717, Gm10715, S1pr2, Icam1, Dennd4a, Tpbg, Cdv3, Cish, Ifrd2, Gm16343, Nme6, ENSMUSG00000070282, Gm28095, Ube2w,
Gm38342, Ly96, Mrpl30, Mitd1, 1700066B17Rik, Gm31812, Coq10b, ENSMUSG00000103030, Bzw1, Fzd7, Ankzf1, Atg9a, Cul3, Dock10, Gm38130, Gin1, Ppip5k2, Serpinb2, Ikbke, Rgs2, ENSMUSG00000077516, Stx6, Tor1aip2, Tor3a, Cacybp,
4933417C20Rik, Tnfsf18, Suco, Vamp4, Uap1, Gm37748, Fcer1g, Igsf9, Tagln2, ENSMUSG00000104351, Gm26801, Degs1, Eprs1, ENSMUSG00000097261, D730003I15Rik, Stx11, Gm48845, Adgrg6, Cited2, Abracl, ENSMUSG00000110938, Vnn3, Epb41l2, Dse, Zbtb24,
Gm48065, Rhobtb1, Susd2, ENSMUSG00000112662, Sbno2, Efna2, Rexo1, Txnrd1, Spic, Cdk17, Elk3, Cradd, ENSMUSG00000112082, Gm34983, Rab21, ENSMUSG00000112301, ENSMUSG00000112711, Lemd3, Tbk1, Ppm1h, B4galnt1, Il23a, Gm23241, Pan2, Cs,
Smarcc2, Mir8105, Ikzf4, Gm26876, Sfi1, Gm12735, Tbc1d10a, Ppia, Gm26253, Rel, Stk10, Efcab9, Dock2, Zfp62, Irf1, G3bp1, Zfp692, Rasd1, Grap, Akap10, Gas7, Naa38, Trp53, Mir1934, Med31,
4930563E22Rik, Mnt, Crk, Ksr1, Tefm, Gm17268, Ccl5, Ccl9, Rpl9-ps1, Ccl3, Wfdc21, Med13, Mbtd1, Spag9, Rsad1, Kat7, Gm11520, Spop, Phb1, ENSMUSG00000085578, Nfe2l1, Cdk12, Csf3, Cntnap1, Ccr10,
ENSMUSG00000065251, Ubtf, Kansl1, Gna13, ENSMUSG00000045065, Amz2, H3f3b, Gm34418, Socs3, Mir1932, Rnf213, 0610009L18Rik, Actg1, Oxld1, Ccdc137, Grhl1, Atxn7l1, 9130015A21Rik, Dnaaf2, 9330151L19Rik, Gm49383, Pygl, F730035M05Rik, D830013O20Rik, Sel1l,
Kcnk10, Dglucy, Rin3, Serpina3g, Papola, Ighv8-6, Pfkp, Aoah, ENSMUSG00000113440, Gm48569, ENSMUSG00000100071, Hivep1, Cd83, Jarid2, Kdm1b, Ninj1, Fbxw17, Cks2, Faf2, ENSMUSG00000102282, Rsl1, Zfp456, Gm28041, Zfp429, Cetn3,
ENSMUSG00000097793, Rps23, ENSMUSG00000113631, Gm5086, Erbin, Parp8, Il3ra, Gm21738, Actr8, Pbrm1, Gnl3, Sh3bp5, ENSMUSG00000115745, Gch1, Ktn1, Parp2, Rpph1, Supt16, Trim13, Adra1a, Bnip3l, Gm4606, Gm34589, Mir5130, Kctd12,
Gm34643, Acod1, Lmbrd2, Skp2, Ankrd33b, Gm49300, ENSMUSG00000115715, Pabpc1, Cyrib, Slc45a4, Vps28, Ppp1r16a, Maff, Gm49539, Fignl2, Gpr84, Gm49960, Zc3h7a, Bcl6, Gm37419, Ccdc50, Hcls1, Popdc2, Pla1a, ENSMUSG00000116605,
Ift57, 1700022E09Rik, Gm2349, Gm49226, Usp16, Ifnar2, Il10rb, Ifngr2, Zbtb21, Tulp4, Wtap, Gm7177, Srrm2, Eci1, Snord60, Rab26os, Zfp598, Noxo1, Gfer, Rhot2, Capn15, 1700022N22Rik, ENSMUSG00000118107, Slc35b2, Tjap1,
Ccnd3, Foxp4, Ebi3, Adgre1, Dreh, Gm9320, Prkce, ENSMUSG00000117361, Fbxo11, Gm50063, Bin1, ENSMUSG00000097413, Pcdhgc4, Dcp2, Ap3s1, Atg12, Tnfaip8, ENSMUSG00000086600, Marchf3, Oacyl, Pstpip2, Aldh3b1, Eif1ad, Banf1, Atg2a,
Map4k2, Slc3a2, Ubxn1, Fth1, A430093F15Rik, Slc15a3, ENSMUSG00000118027, Mrpl16, Mamdc2, Rfx3, Gm29946, Marchf5, Cpeb3, Slc68a1, 4930449E18Rik, Atrnl1, Cdnf, Msantd7, Hspa14, Gm37975, Mindy3, Arl5b, Nsun6, Apbb1ip, Il1rn,
Tor4a, Gtf3c5, Ntng2, Cercam, Sptan1, Tbc1d13, Ptges2, Traf1, Acvr2a, Rbm43, Stam2, Cytip, Gm13546, Rbms1, Tank, Itga4, Gm13686, Slc39a13, ENSMUSG00000099470, Gpr176, Nusap1, Oip5, B2m, Dusp2, Gm29010,
ENSMUSG00000103532, Ptpra, Flrt3, Sec23b, Bcl2l1, Hck, Ahcy, ENSMUSG00000109877, Samhd1, L3mbtl1, Sdc4, Zfp335, Zfp335os, Prex1, Gm14321, Ctsz, Gid8, Dido1, Skil, ENSMUSG00000104161, Proser1, Fbxw7, Pbxip1, Slc39a1, Ints3,
S100a3, S100a4, Mrps21, C920021L13Rik, Bola1, H2ac21, Gm15444, Acp6, 2010016I18Rik, Gstm6, Vcam1, Dbt, Ints12, Gstcd, Eif4e, Mir1956, Gbp3, Gbp2, Zranb2, ENSMUSG00000105834, Gem, Cpne3, Rigi, Dcaf12, Glipr2,
Melk, Zbtb5, 1700055D18Rik, ENSMUSG00000085654, Ptpn3, Tex48, Zdhhc21, Ifna-ps1, Jak1, Txndc12, Btf3l4, Tal1, Pdzk1ip1, Gm12951, Gpbp1l1, Btbd19, ENSMUSG00000095676, Dmap1, Foxj3, Frg2f1, Heyl, Trappc3, Ago3, Ptafr, Slc9a1,
Mir5122, Pigv, Cd52, Maco1, Gale, C1qa, ENSMUSG00000101493, Necap2, Zbtb17, Ddi2, Ctrc, Prdm2, Dhrs3, Nadk, Sri, Gsap, ENSMUSG00000106269, Il6, Gm9924, Gm43660, Pisd, Wdr1, Cd38, Gm40304, Rbpj,
Tbc1d1, Rbm47, Gm26725, Grxcr1, Mkrn1-ps1, Cxcl1, Cxcl2, Mthfd2l, Cxcl10, Ccng2, Gm33370, Gm33100, Nudt9, Gm43545, Gm43302, Gbp6, Pus1, ENSMUSG00000085713, Pxn, Sh2b3, Rhof, Hcar2, Orai2, Micall2, Bri3,
Smim30, 1110019D14Rik, Cav1, St7, Gm42852, Zfp800, 2210408F21Rik, Braf, Gm28720, Gm43936, H1f10, Gm5577, ENSMUSG00000106591, Mtmr14, Hrh1, Zfp637, Phc1, Clec4b1, Clec4e, Pex5, Grcc10, Rnu7, Mrpl51, Ncapd2, Cd9,
ENSMUSG00000101162, 9330179D12Rik, Ccnd2, Itfg2, Gm47861, Smim10l1, Gm17089, Gpr19, 2810454H06Rik, Arhgdib, Lair1, Leng9, Gm15931, C5ar2, Prkd2, Ptgir, Fbxo46, Gemin7, Relb, Apoc2, Pvr, Plaur, Zfp428, Atp1a3, Axl,
Snrpa, Actmap, Supt5, Zfp36, Sirt2, Nfkbib, Rasgrp4, Kmt2b, Mir3569, Upk1a, Hamp, Gramd1a, ENSMUSG00000086184, Zfp719, 1700028J19Rik, 2410002F23Rik, Gm28496, Napsa, Atf5, ENSMUSG00000074141, Nup62, Tmem86a, Gm45474, Cyfip1, Gm32633,
ENSMUSG00000109341, Wnt11, Atg16l2, Tmem41b, Zbed5-ps, Uqcrc2, Gm45112, Cln3, Apobr, Mvp, Maz, Prr14, Tial1, Gm32816, Chst15, Gm10584, Lhpp, Ptpre, Mki67, Pgghg, Gatd1, Cd151, Fadd, Rab20, ENSMUSG00000096957,
Rab11fip1, Gm45479, Tmem192, Gm45242, Gm32568, Atp6v1b2, Slc18a1, Gm45546, Use1, Sin3b, Il15, Elmod2, Il27ra, Gm50464, Calr, ENSMUSG00000087685, Cyld, Mt2, Herpud1, Gm15890, Nlrc5, Ccl17, Gm7418, Katnb1, Rrad,
Gm33023, Psmb10, Slc7a6, Ist1, Mon1b, Klhdc4, ENSMUSG00000077421, Gm10718, Mir101c, Birc3, Acp5, Septin7, Gramd1b, ENSMUSG00000097205, ENSMUSG00000110747, Phldb1, Zc3h12c, Poglut3, Nrg4, Tmem266, Hmg20a, Peak1, Ubl7, Map2k1, Rab8b,
Cgnl1, Slc17a5, Dcaf1, Uba7, Trex1, Ccrl2, Clasp2, Ubp1, Bcl2a1c, Csrnp1, Gm49427, Lyzl4, Gm2774, Kdm6a, Cfp, Tbl1x, Eif2s3x, Psmd10, Cdkl5
